glycogen catabolic process
Homo sapiens, Harmonizome dataset GO Biological Process Annotations

The chemical reactions and pathways resulting in the breakdown of glycogen, a polydisperse, highly branched glucan composed of chains of D-glucose residues. (Gene Ontology, GO_0005980)

Link: http://amigo.geneontology.org/amigo/term/GO:0005980
Set type: biological process
Association: gene-biological process associations from curated gene annotations
Measurement: association by literature curation

Genes (17):
- GYG2 (glycogenin 2)
- AGL (amylo-alpha-1,6-glucosidase and 4-alpha-glucanotransferase)
- PHKA2 (phosphorylase kinase regulatory subunit alpha 2)
- PHKG2 (phosphorylase kinase catalytic subunit gamma 2)
- GAA (alpha glucosidase)
- PYGM (glycogen phosphorylase, muscle associated)
- G6PC1 (glucose-6-phosphatase catalytic subunit 1)
- PGM2 (phosphoglucomutase 2)
- PHKA1 (phosphorylase kinase regulatory subunit alpha 1)
- PHKB (phosphorylase kinase regulatory subunit beta)
- PYGB (glycogen phosphorylase B)
- PGM1 (phosphoglucomutase 1)
- PHKG1 (phosphorylase kinase catalytic subunit gamma 1)
- ADRB1 (adrenoceptor beta 1)
- PYGL (glycogen phosphorylase L)
- GYG1 (glycogenin 1)
- CPS1 (carbamoyl-phosphate synthase 1)
